Organism: Homo sapiens
Source: Enrichr library Orphanet Augmented 2021
Set type: genes associated with a disease
Resource: http://www.orphadata.org/

Genes (101):
BCAP29 IBTK RAB5A WDR44 ATP6V1D RAB18 POLR2M MTMR9 SNX13 TMF1 CHM HCFC2 TAX1BP1 OPA1 SEL1L SHOC2 TRAPPC6B SCAMP1 TMED7 DHX29 AP5M1 EMC2 CDC37L1 SNX16 GOLT1B
RNF14 STAM2 TTC33 WASHC4 PPIL4 AZI2 ZNF148 SCYL2 RPS6KC1 TMEM184C DPP8 SLC35F5 SEC24B CSNK1G3 SLC25A46 RAB10 UBE2W EEA1 SCFD1 ITFG1 TRAPPC13 DCTN6 PJA2 UFL1 RAB2A
MTMR6 FBXO30 ERGIC2 POLK RNF6 TRIP11 ATE1 ZFR CNOT7 CAPZA2 COG6 RAB6A STRN3 CUL5 USP47 ARL8B RHOT1 LYSMD3 FBXL4 PNPLA8 MINDY3 REEP3 NEK7 USO1 GTF2H1
BLTP3B LIN7C COPS2 SLC30A9 DCUN1D1 VTA1 NKIRAS1 GOLGA5 BLZF1 EFR3A TRIM23 ZNF654 YTHDF3 EXOC5 RNF11 MARCHF7 SLAIN2 CDC73 CCSER2 FHIP2A KCTD9 DNAJB4 VPS37A TBC1D23 MED21
OSBPL8

Gene list: Autosomal recessive spastic paraplegia type 53 ORPHA:319199
